Organism: Schizosaccharomyces pombe
Source: Gene Ontology annotations
Aspect: biological process
Evidence codes: IBA biological aspect of ancestor; IMP mutant phenotype

Genes annotated directly (2):
- num1 (dynein-anchoring factor Num1): involved in, IMP PMID:31582398
- fzo1 (dynamin-like GTPase fzo1): involved in, IBA

Further genes annotated to more specific terms (5):
- mdm31 (protein Mdm31)
- nda3 (beta-1 tubulin)
- atb2 (tubulin alpha 2)
- mmb1 (mitochondrial microtubule binder Mmb1)
- dnm1 (dynamin-related GTPase Dnm1)

GO term: mitochondrion localization
Any process in which a mitochondrion or mitochondria are transported to, and/or maintained in, a specific location within the cell.
Identifier: GO:0051646
Synonyms: establishment and maintenance of mitochondria localization; establishment and maintenance of mitochondrion localization; localization of mitochondria; localization of mitochondrion; mitochondria localization; mitochondrial localization
Parent terms: is a organelle localization
Child terms with annotated genes: mitochondrion distribution (5); establishment of mitochondrion localization (2)
